positive regulation of extrinsic apoptotic signaling pathway
Homo sapiens, Gene Ontology annotations

Any process that activates or increases the frequency, rate or extent of extrinsic apoptotic signaling pathway.

Identifier: GO:2001238
Synonyms: positive regulation of extrinsic apoptotic signalling pathway
Parent terms: is a positive regulation of apoptotic signaling pathway; is a regulation of extrinsic apoptotic signaling pathway
Regulates: positively regulates extrinsic apoptotic signaling pathway
Child terms with annotated genes: positive regulation of extrinsic apoptotic signaling pathway via death domain receptors (4); positive regulation of extrinsic apoptotic signaling pathway in absence of ligand (4)
Aspect: biological process
Evidence codes: IBA biological aspect of ancestor; IDA direct assay; IEA electronic annotation; IGI genetic interaction; IMP mutant phenotype; ISS sequence or structural similarity

Genes annotated directly (28):
- AGT (angiotensinogen): involved in, IDA PMID:10406457
- AGTR2 (angiotensin II receptor type 2): involved in, IMP PMID:10406457
- APP (amyloid beta precursor protein): involved in, IGI with UniProtKB:Q9EPW9, UniProtKB:Q9QUK6 (occurs in neuron; occurs in microglial cell) PMID:20037584
- BCL10 (BCL10 immune signaling adaptor): involved in, IDA PMID:11466612; IBA
- BCL2L14 (BCL2 like 14): involved in, IDA PMID:11054413; IBA
- BID (BH3 interacting domain death agonist): involved in, IMP PMID:21459798; IBA
- CAV1 (caveolin 1): involved in, IMP PMID:21382479
- CYLD (CYLD lysine 63 deubiquitinase): involved in, IMP PMID:21525013; IMP (has input death-inducing signaling complex) PMID:21525013
- DEDD2 (death effector domain containing 2): involved in, IMP PMID:11741985
- FADD (Fas associated via death domain): involved in, IMP (has input death-inducing signaling complex) PMID:21525013; IEA
- G0S2 (G0/G1 switch 2): involved in, IDA PMID:19706769; IBA
- GPER1 (G protein-coupled estrogen receptor 1): involved in, ISS
- HYAL2 (hyaluronidase 2): involved in, ISS; ISS PMID:19366691
- ITM2C (integral membrane protein 2C): involved in, IEA
- LTBR (lymphotoxin beta receptor): involved in, IMP PMID:20732415
- PAK2 (p21 (RAC1) activated kinase 2): involved in, IMP PMID:19240112
- PML (PML nuclear body scaffold): involved in, IMP PMID:21803845
- PYCARD (PYD and CARD domain containing): involved in, IDA PMID:16964285
- RIPK1 (receptor interacting serine/threonine kinase 1): involved in, IMP (has input death-inducing signaling complex) PMID:21525013; IMP (has participant CASP8; has participant FADD; has participant BIRC2) PMID:22274400; IEA
- SFRP1 (secreted frizzled related protein 1): involved in, IEA
- TLR4 (toll like receptor 4): involved in, ISS (occurs in neuron; occurs in microglial cell); IEA
- TLR6 (toll like receptor 6): involved in, ISS (occurs in neuron; occurs in microglial cell); IEA
- TNF (tumor necrosis factor): involved in, IBA; IEA
- TNFRSF12A (TNF receptor superfamily member 12A): involved in, IMP (has input death-inducing signaling complex) PMID:21525013; IBA
- TNFSF10 (TNF superfamily member 10): involved in, IDA PMID:20097879; IDA PMID:21525171; IDA (has input CASP8; has input CASP3; has input CASP9; has input BID) PMID:22266862; IBA; 1 more
- TNFSF12 (TNF superfamily member 12): involved in, IDA (has input death-inducing signaling complex) PMID:21525013
- TRAF2 (TNF receptor associated factor 2): involved in, IMP (has input death-inducing signaling complex) PMID:21525013
- WWOX (WW domain containing oxidoreductase): involved in, ISS; IEA

Genes annotated directly: involved in, IBA (8):
TNFSF15, UNQ5830/PRO19650/PRO19816, TNFSF11, TNFSF14, CD40LG, LTA, FASLG, LTB

Further genes annotated to more specific terms (7):
THBS1, PMAIP1, HTRA2, INHBA, RET, PPP2R1B, ATF3
